# Glutathione synthesis and recycling

Organism: Homo sapiens
Source: miEAA, miRPathDB Reactome mature

microRNAs (2):
- hsa-miR-125a-5p
- hsa-miR-433-5p
